Organism: Homo sapiens
Source: Harmonizome dataset GO Biological Process Annotations 2023
Set type: biological process
Association: gene-biological process associations from curated gene annotations
Measurement: association by literature curation

Genes (12):
CNOT7 DCP1A DCP1B DCP2 DCPS EDC3 EDC4 LSM1 NUDT12 PATL1 PATL2 PNRC2

Set: methylguanosine-cap decapping
Link: http://amigo.geneontology.org/amigo/term/GO_0110156
